abnormal aorta endothelium morphology
Mus musculus, Mouse Genome Informatics, Mammalian Phenotype annotations of single-gene genotypes

any structural anomaly of the thin layer of flat cells that line the aorta and form a barrier between circulating blood in the lumen and the rest of the vessel wall

Identifier: MP:0009864
Parent terms: is a abnormal blood vessel endothelium morphology; is a abnormal aorta tunica intima morphology

Genes whose perturbation gives this phenotype (2):
- Gulo (gulonolactone (L-) oxidase): Gulo<tm1Mae>/Gulo<tm1Mae> PMID:10639167
- S1pr1 (sphingosine-1-phosphate receptor 1): S1pr1<tm1Rlp>/S1pr1<tm1Rlp> PMID:22975327
